# Glycerol Metabolism III (sn-Glycero-3-Phosphoethanolamine)

Organism: Homo sapiens
Source: PathWhiz, Enrichment Map gene sets

Genes (30):
crr, eno, fbaA, fbaB, FBP1, gapA, GDPD4, glpA, glpB, glpC, glpF, glpK, glpQ, glpT, glpX, GNAS, gpmA, gpmI, pfkB, PFKM, pgi, ppsA, PRKG1, ptsG, ptsH,
pykA, pykF, tpiA, ybhA, yggF

Identifier: PW000916
